Organism: Homo sapiens
Source: Harmonizome dataset GO Biological Process Annotations 2025
Set type: biological process
Association: gene-biological process associations from curated gene annotations
Measurement: association by literature curation

Genes (45):
ATP5PB, ATP5PF, BASP1, CALM1, CALM2, CALM3, CASP5, CCDC14, CDC42, CKB, COX6B1, DYNLL1, FGF9, GNB4, GRID1, H2BC12L, HSPA5, INA, LDHA, MAG, MAOB, MAPKAP1, NDRG2, NDUFS3, NPPC,
PADI2, PLP1, POTEE, POTEF, PRG2, RHOA, RRAD, S100A1, SEC16A, SIRT2, SUDS3, SYNGR3, SYPL2, TTBK1, UBL4A, YWHAE, YWHAH, YWHAQ, ZNF148, ZNF430

Gene list: substantia nigra development
The progression of the substantia nigra over time from its initial formation until its mature state. The substantia nigra is the layer of gray substance that separates the posterior parts of the cerebral peduncles (tegmentum mesencephali) from the anterior parts; it normally includes a posterior compact part with many pigmented cells (pars compacta) and an anterior reticular part whose cells contain little pigment (pars reticularis). (Gene Ontology, GO_0021762)
Link: http://amigo.geneontology.org/amigo/term/GO:0021762
